Gene set: HP_ANTI_THYROGLOBULIN_ANTIBODY_POSITIVITY
Species: Homo sapiens
Database: MSigDB 2026.2.Hs, Human Phenotype Ontology
Description: Anti-thyroglobulin antibody positivity. The presence of autoantibodies (immunoglobulins) in the serum that react to thyroglobulin. [https://orcid.org/0000-0002-3387-1836, PMID:21196203, PMID:33144894, PMID:33999913, PMID:34634575]
Exact source: HP:0032069

Members (11):
AIRE, CARD10, DOCK11, FCGR2C, NFKB2, POMP, PTCRA, RASGRP1, TG, THRB, TSHR
